Organism: Mus musculus
Source: Gene Ontology annotations
Aspect: biological process
Evidence codes: IBA biological aspect of ancestor; IDA direct assay; IEA electronic annotation; ISO sequence orthology

Genes annotated directly (1):
- Carns1: acts upstream of or within, IDA PMID:20097752; IDA PMID:24891507; ISO; ISO PMID:24891507 | involved in, IDA PMID:20097752; IEA; IBA; ISO

GO term: carnosine biosynthetic process
The chemical reactions and pathways resulting in the formation of the dipeptide beta-alanyl-L-histidine (carnosine).
Identifier: GO:0035499
Synonyms: carnosine anabolism; carnosine biosynthesis; carnosine formation; carnosine synthesis
Parent terms: is a amino acid biosynthetic process; is a carnosine metabolic process; is a carboxylic acid biosynthetic process
